# cell communication

Organism: Candidozyma auris
Source: Gene Ontology annotations
Aspect: biological process
Evidence codes: IEA electronic annotation

Any process that mediates interactions between a cell and its surroundings. Encompasses interactions such as signaling or attachment between one cell and another cell, between a cell and an extracellular matrix, or between a cell and any other aspect of its environment.

Genes annotated directly: acts upstream of or within, IEA (16):
- CJI97_000314
- CJI97_000531
- CJI97_000595
- CJI97_000596
- CJI97_000953
- CJI97_001180
- CJI97_001517
- CJI97_001616
- CJI97_001734
- CJI97_002429
- CJI97_002469
- CJI97_003686
- CJI97_003921
- CJI97_003924
- CJI97_004520
- CJI97_005498

Further genes annotated to more specific terms (197):
B9J08_000056 B9J08_000060 B9J08_000074 B9J08_000109 B9J08_000131 B9J08_000235 B9J08_000269 B9J08_000287 B9J08_000353 B9J08_000404 B9J08_000412 B9J08_000432 B9J08_000473 B9J08_000480 B9J08_000510 B9J08_000549 B9J08_000580 B9J08_000722 B9J08_000726 B9J08_000729 B9J08_000748 B9J08_000822 B9J08_000861 B9J08_001001 B9J08_001075
B9J08_001102 B9J08_001117 B9J08_001138 B9J08_001300 B9J08_001347 B9J08_001348 B9J08_001424 B9J08_001563 B9J08_001611 B9J08_001647 B9J08_001703 B9J08_001709 B9J08_001800 B9J08_001817 B9J08_001824 B9J08_001868 B9J08_001959 B9J08_002060 B9J08_002069 B9J08_002083 B9J08_002088 B9J08_002150 B9J08_002322 B9J08_002487 B9J08_002497
B9J08_002701 B9J08_002736 B9J08_002749 B9J08_002819 B9J08_002829 B9J08_003037 B9J08_003077 B9J08_003241 B9J08_003281 B9J08_003361 B9J08_003424 B9J08_003430 B9J08_003589 B9J08_003599 B9J08_003624 B9J08_003700 B9J08_003732 B9J08_003868 B9J08_003873 B9J08_003878 B9J08_003893 B9J08_003922 B9J08_003937 B9J08_003967 B9J08_003972
B9J08_004166 B9J08_004227 B9J08_004262 B9J08_004369 B9J08_004578 B9J08_004596 B9J08_004729 B9J08_004757 B9J08_004762 B9J08_004902 B9J08_004954 B9J08_004955 B9J08_005009 B9J08_005013 B9J08_005030 B9J08_005083 B9J08_005094 B9J08_005102 B9J08_005114 B9J08_005136 B9J08_005144 B9J08_005216 B9J08_005249 B9J08_005334 B9J08_005367
B9J08_005411 B9J08_005412 B9J08_005418 B9J08_005447 B9J08_005450 B9J08_005458 BCY1 CDC25 CJI97_000062 CJI97_000066 CJI97_000079 CJI97_000087 CJI97_000103 CJI97_000136 CJI97_000146 CJI97_000189 CJI97_000270 CJI97_000288 CJI97_000289 CJI97_000335 CJI97_000348 CJI97_000412 CJI97_000511 CJI97_000582 CJI97_000723
CJI97_000749 CJI97_000979 CJI97_001021 CJI97_001217 CJI97_001257 CJI97_001305 CJI97_001429 CJI97_001489 CJI97_001504 CJI97_001560 CJI97_001631 CJI97_001819 CJI97_002048 CJI97_002144 CJI97_002201 CJI97_002260 CJI97_002279 CJI97_002365 CJI97_002371 CJI97_002478 CJI97_002661 CJI97_002688 CJI97_002874 CJI97_002952 CJI97_002965
CJI97_003040 CJI97_003175 CJI97_003337 CJI97_003340 CJI97_003356 CJI97_003380 CJI97_003402 CJI97_003436 CJI97_003505 CJI97_003520 CJI97_003672 CJI97_003742 CJI97_003775 CJI97_003945 CJI97_003961 CJI97_004037 CJI97_004051 CJI97_004055 CJI97_004128 CJI97_004292 CJI97_004369 CJI97_004409 CJI97_004577 CJI97_004693 CJI97_004722
CJI97_004871 CJI97_004912 CJI97_004928 CJI97_004986 CJI97_005019 CJI97_005039 CJI97_005114 CJI97_005168 CJI97_005198 CJI97_005417 CJI97_005533 CNA1 CNB1 CYR1 GPA2 IRA2 MEC1 MEC3 PDE2 RAS1 TAO3 TPK2

Identifier: GO:0007154
Parent terms: is a cellular process
Child terms with annotated genes: signal transduction (198)
